TG(20:3n6/18:0/22:5(4Z,7Z,10Z,13Z,16Z))
Homo sapiens, Harmonizome dataset HMDB Metabolites of Enzymes

Link: http://www.hmdb.ca/metabolites/HMDB53693
Set type: metabolite
Association: protein-metabolite associations by manual literature curation
Measurement: association by literature curation

Genes (34):
- DGAT2 (diacylglycerol O-acyltransferase 2)
- CES1 (carboxylesterase 1)
- APOA4 (apolipoprotein A4)
- LIPF (lipase F, gastric type)
- PLB1 (phospholipase B1)
- CEL (carboxyl ester lipase)
- DGAT1 (diacylglycerol O-acyltransferase 1)
- P4HB (prolyl 4-hydroxylase subunit beta)
- MOGAT3 (monoacylglycerol O-acyltransferase 3)
- MOGAT1 (monoacylglycerol O-acyltransferase 1)
- CPT2 (carnitine palmitoyltransferase 2)
- APOC3 (apolipoprotein C3)
- PNPLA4 (patatin like domain 4, phospholipase and triacylglycerol lipase)
- LPL (lipoprotein lipase)
- PNLIPRP2 (pancreatic lipase related protein 2 (gene/pseudogene))
- APOA1 (apolipoprotein A1)
- PNLIP (pancreatic lipase)
- APOB (apolipoprotein B)
- SLC27A1 (solute carrier family 27 member 1)
- MGLL (monoglyceride lipase)
- CPT1B (carnitine palmitoyltransferase 1B)
- LIPA (lipase A, lysosomal acid type)
- LIPC (lipase C, hepatic type)
- MOGAT2 (monoacylglycerol O-acyltransferase 2)
- MTTP (microsomal triglyceride transfer protein)
- LIPG (lipase G, endothelial type)
- LIPE (lipase E, hormone sensitive type)
- CETP (cholesteryl ester transfer protein)
- CPT1A (carnitine palmitoyltransferase 1A)
- PNPLA3 (patatin like domain 3, 1-acylglycerol-3-phosphate O-acyltransferase)
- APOE (apolipoprotein E)
- APOA5 (apolipoprotein A5)
- PNLIPRP1 (pancreatic lipase related protein 1)
- CD36 (CD36 molecule (CD36 blood group))
